# Endometrial Hyperplasia

Organism: Homo sapiens
Source: Harmonizome dataset CTD Gene-Disease Associations
Set type: disease
Association: gene-disease associations by manual literature curation
Measurement: association by literature curation

overdevelopment or increased size, usually due an increased number of cells, of the glandular mucous membrane lining of the uterine cavity that is hormonally responsive during the estrous/menstrual cycle and during pregnancy (Mammalian Phenotype Ontology, MP_0009092)

Genes (45):
- CELSR2 (cadherin EGF LAG seven-pass G-type receptor 2)
- DDX1 (DEAD-box helicase 1)
- CDKN1C (cyclin dependent kinase inhibitor 1C)
- CSRP1 (cysteine and glycine rich protein 1)
- PTEN (phosphatase and tensin homolog)
- PGR (progesterone receptor)
- IGFBP3 (insulin like growth factor binding protein 3)
- ESRRA (estrogen related receptor alpha)
- COL6A3 (collagen type VI alpha 3 chain)
- VCAM1 (vascular cell adhesion molecule 1)
- ATP2B1 (ATPase plasma membrane Ca2+ transporting 1)
- HOXA11 (homeobox A11)
- NRIP1 (nuclear receptor interacting protein 1)
- ESR2 (estrogen receptor 2)
- HOXA10 (homeobox A10)
- FSHB (follicle stimulating hormone subunit beta)
- IGF1 (insulin like growth factor 1)
- MKI67 (marker of proliferation Ki-67)
- DCN (decorin)
- TNF (tumor necrosis factor)
- FAM107A (family with sequence similarity 107 member A)
- FN1 (fibronectin 1)
- IGFBP5 (insulin like growth factor binding protein 5)
- PDGFA (platelet derived growth factor subunit A)
- CEBPD (CCAAT enhancer binding protein delta)
- GDF10 (growth differentiation factor 10)
- KRT8 (keratin 8)
- AR (androgen receptor)
- CDKN1B (cyclin dependent kinase inhibitor 1B)
- NR3C1 (nuclear receptor subfamily 3 group C member 1)
- ALPL (alkaline phosphatase, biomineralization associated)
- COL1A1 (collagen type I alpha 1 chain)
- TFF1 (trefoil factor 1)
- OLFML3 (olfactomedin like 3)
- LCN2 (lipocalin 2)
- C3 (complement C3)
- PDZK1 (PDZ domain containing 1)
- ESR1 (estrogen receptor 1)
- RUNX1 (RUNX family transcription factor 1)
- ALCAM (activated leukocyte cell adhesion molecule)
- WNT5A (Wnt family member 5A)
- DHRS3 (dehydrogenase/reductase 3)
- SELENBP1 (selenium binding protein 1)
- IGFBP4 (insulin like growth factor binding protein 4)
- GAS6 (growth arrest specific 6)

Link: http://ctdbase.org/detail.go?type=disease&acc=MESH:D004714
